negative regulation of blood vessel branching
Gallus gallus, Gene Ontology annotations

Any process that stops, prevents or reduces the frequency, rate or extent of blood vessel branching.

Identifier: GO:1905554
Synonyms: down regulation of branching involved in blood vessel morphogenesis; down regulation of patterning of blood vessels; down-regulation of branching involved in blood vessel morphogenesis; down-regulation of patterning of blood vessels; downregulation of branching involved in blood vessel morphogenesis; downregulation of patterning of blood vessels
Parent terms: is a negative regulation of angiogenesis; is a negative regulation of morphogenesis of an epithelium; is a regulation of blood vessel branching
Regulates: negatively regulates branching involved in blood vessel morphogenesis
Aspect: biological process
Evidence codes: IEA electronic annotation

Genes annotated directly (1):
- CTNND1 (catenin delta 1): involved in, IEA
